positive regulation of CD8-positive, alpha-beta cytotoxic T cell extravasation
Homo sapiens, Gene Ontology annotations

Any process that activates or increases the frequency, rate or extent of CD8-positive, alpha-beta cytotoxic T cell extravasation.

Identifier: GO:2000454
Parent terms: is a positive regulation of CD8-positive, alpha-beta T cell extravasation; is a regulation of CD8-positive, alpha-beta cytotoxic T cell extravasation
Regulates: positively regulates CD8-positive, alpha-beta cytotoxic T cell extravasation
Aspect: biological process
Evidence codes: IEA electronic annotation; ISS sequence or structural similarity

Genes annotated directly (1):
- FADD (Fas associated via death domain): involved in, ISS; IEA
